GABA transporter-3 (SLC6A11)
Therapeutic Target Database, clinical trial target

Gene: SLC6A11
Synonyms: Solute carrier family 6 member 11; Sodium- and chloride-dependent GABA transporter 3; GAT3; GAT-3; GABT3
Function: Terminates the action of GABA by its high affinity sodium-dependent reuptake into presynaptic terminals.

Drugs by highest clinical status
Phase 2: GSK683699 (inhibitor)
Investigative: Beta-Alanine (blocker); 4-Hydroxy-piperidine-3-carboxylic acid (inhibitor); 2,4-Diamino-butyric acid(GABA) (inhibitor); NIPECOTIC ACID (inhibitor)
